# membrane fusion

Organism: Homo sapiens
Source: Harmonizome dataset GO Biological Process Annotations 2025
Set type: biological process
Association: gene-biological process associations from curated gene annotations
Measurement: association by literature curation

The membrane organization process that joins two lipid bilayers to form a single membrane. (Gene Ontology, GO_0061025)

Genes (29):
- OTOF (otoferlin)
- ACE2 (angiotensin converting enzyme 2)
- NSFL1C (NSFL1 cofactor)
- CHORDC1 (cysteine and histidine rich domain containing 1)
- STX11 (syntaxin 11)
- UBXN2A (UBX domain protein 2A)
- VTI1B (vesicle transport through interaction with t-SNAREs 1B)
- SNAP29 (synaptosome associated protein 29)
- UBXN2B (UBX domain protein 2B)
- NAPG (NSF attachment protein gamma)
- NSF (N-ethylmaleimide sensitive factor, vesicle fusing ATPase)
- LOC107985101 (uncharacterized LOC107985101)
- RABIF (RAB interacting factor)
- NAPSA (napsin A aspartic peptidase)
- DPP4 (dipeptidyl peptidase 4)
- HUWE1 (HECT, UBA and WWE domain containing E3 ubiquitin protein ligase 1)
- USO1 (USO1 vesicle transport factor)
- VPS33B (VPS33B late endosome and lysosome associated)
- GCA (grancalcin)
- MYMK (myomaker, myoblast fusion factor)
- RABEP1 (rabaptin, RAB GTPase binding effector protein 1)
- STX3 (syntaxin 3)
- DCSTAMP (dendrocyte expressed seven transmembrane protein)
- VAPA (VAMP associated protein A)
- VAMP3 (vesicle associated membrane protein 3)
- SNAP23 (synaptosome associated protein 23)
- HACE1 (HECT domain and ankyrin repeat containing E3 ubiquitin protein ligase 1)
- RIMS1 (regulating synaptic membrane exocytosis 1)
- VAMP2 (vesicle associated membrane protein 2)

Link: http://amigo.geneontology.org/amigo/term/GO:0061025
